Organism: Homo sapiens
Source: Orphanet rare diseases and associated genes

Associated genes (1):
- GNA11 (G protein subunit alpha 11): disease-causing somatic mutation(s), PMID:26778290

Disease: Phakomatosis cesiomarmorata
Identifier: ORPHA:79484
Parent terms: is a Phakomatosis pigmentovascularis
